Organism: Homo sapiens
Source: DSigDB
Evidence: approved drug, PubChem bioassay activity

Targets (9):
- CYP1A2 (cytochrome P450 family 1 subfamily A member 2)
- CYP2C19 (cytochrome P450 family 2 subfamily C member 19): Potency 31.6228 uM
- CYP2D6 (cytochrome P450 family 2 subfamily D member 6 (gene/pseudogene))
- CYP3A4 (cytochrome P450 family 3 subfamily A member 4)
- HRH2 (histamine receptor H2): Ki 0.07079 uM; IC50 0.14 uM; IC50 0.18 uM; IC50 0.27 uM
- POLK (DNA polymerase kappa): Potency 28.1838 uM
- SLC22A2 (solute carrier family 22 member 2): IC50 23.0 uM
- SLC47A1 (solute carrier family 47 member 1): IC50 1.2 uM; IC50 5.7 uM
- SLC47A2 (solute carrier family 47 member 2): IC50 39.0 uM

Compound: cimetidine
